Relations of Homo sapiens ELOVL6 in MSigDB transcription factor motif sets, through Pathway Commons

ELOVL6 has its expression controlled by ETS1; FOXF2; FOXJ1; FOXN1; FOXO1; FOXO3; FOXO4; GABPA; GABPB2; HIF1A; MAF; MAX; MAZ; MYC; MYCN; NFIL3; NR3C1; PAX4; PDX1; SOX9; SP1; SPI1; STAT1; ZEB1.